calcium:proton antiporter activity
Candidozyma auris, Gene Ontology annotations

Enables the transfer of a solute or solutes from one side of a membrane to the other according to the reaction: Ca2+(in) + H+(out) = Ca2+(out) + H+(in).

Identifier: GO:0015369
Synonyms: calcium:hydrogen antiporter activity
Parent terms: is a calcium:monoatomic cation antiporter activity; is a metal cation:proton antiporter activity
Aspect: molecular function
Evidence codes: IEA electronic annotation

Genes annotated directly (1):
- CJI97_000263: enables, IEA
